Organism: Drosophila melanogaster
Source: FlyEnrichr library GO Biological Process GeneRIF Predicted zscore
Set type: genes predicted for the term from their co-expression with genes already linked to it

Genes (84):
fra ihog PlexB ogre rols Gli ft sas Inx2 heph uif ec Dlish hbs ds salm Tnks Sema2b kug fj dlp EcR CBP 18w mth
crb Dll trn hh Nrx-IV vari Fas3 gukh bowl kkv Ser pon Act5C knk Cad96Ca zip ck Psi klar fw shg mav fz grh jing
CtBP sinu pod1 Cirl ed fz2 en wg tkv Wnt5 Cad99C robo2 sdk pyd exd pk pzg fng wnd DCP2 Ptp10D psq nkd ci N
PlexA sn Eph Egfr esn shf Inx3 Tollo mirr

Gene set: regulation of receptor recycling (GO:0001919)
